Organism: Homo sapiens
Source: Rat Genome Database disease ontology annotations
Evidence codes: EXP inferred from experiment; IAGP association of genotype and phenotype; ISO sequence orthology; ISS sequence or structural similarity

Genes annotated directly (5):
- CASQ2 (calsequestrin 2): onset, ISO PMID:1531837
- ELN (elastin): EXP from CTD PMID:20007321; IAGP from ClinVar; IAGP from OMIM; 17 more
- LRP2 (LDL receptor related protein 2): IAGP from ClinVar PMID:25741868
- PTPN11 (protein tyrosine phosphatase non-receptor type 11): IAGP from ClinVar PMID:11704759
- SHOC2 (SHOC2 leucine rich repeat scaffold protein): IAGP from ClinVar PMID:22670144

Further genes annotated to more specific terms (18):
NCF1, MLXIPL, FZD9, GTF2I, GTF2IRD1, FZD3, CLIP2, EIF4H, SRC, LAT2, RCC1L, BAZ1B, LOX, BUD23, FKBP6, DLG4, LIMK1, DNAJC30

Disease: supravalvular aortic stenosis
An aortic valve stenosis that is characterized by a narrowing of the section of the aorta just above the valve that connects the aorta to the heart.
Identifier: DOID:1929
Synonyms: aortic supravalvular stenoses; supravalvar aortic stenosis; supra-valvular aortic stenosis; SVAS
Parent terms: is a aortic valve stenosis
Child terms with annotated genes: Williams-Beuren syndrome (19); Supravalvar Aortic Stenosis, Eisenberg Type (1)
